Disease: malignant pleural mesothelioma
Species: Xenopus laevis
Database: Alliance of Genome Resources disease annotations
Description: A pleural cancer that has material basis in mesothelium cells.
Identifier: DOID:7474
Synonyms: malignant mesothelioma of pleura
Parent terms: is a respiratory system cancer; is a malignant mesothelioma; is a pleural cancer
Evidence codes: IEA electronic annotation

Associated genes (21):
- mlh1.S (mutL homolog 1 S homeolog): marker via orthology, IEA based on MLH1 (Hsa)
- setd2.L (SET domain containing 2 L homeolog): marker via orthology, IEA based on SETD2 (Hsa) | implicated via orthology, IEA based on SETD2 (Hsa)
- nf2.L (NF2, moesin-ezrin-radixin like (MERLIN) tumor suppressor L homeolog): implicated via orthology, IEA based on NF2 (Hsa)
- smo.S (smoothened, frizzled class receptor S homeolog): marker via orthology, IEA based on SMO (Hsa)
- bap1.S (BRCA1 associated deubiquitinase 1 S homeolog): marker via orthology, IEA based on BAP1 (Hsa)
- emx2.L (empty spiracles homeobox 2 L homeolog): marker via orthology, IEA based on EMX2 (Hsa)
- ncoa2.S (nuclear receptor coactivator 2 S homeolog): marker via orthology, IEA based on NCOA2 (Hsa)
- kdm6a.L (lysine demethylase 6A L homeolog): marker via orthology, IEA based on KDM6A (Hsa)
- ezh2.L (enhancer of zeste 2 polycomb repressive complex 2 subunit L homeolog): marker via orthology, IEA based on EZH2 (Hsa)
- smo.L (smoothened, frizzled class receptor L homeolog): marker via orthology, IEA based on SMO (Hsa)
- ezh2.S (enhancer of zeste 2 polycomb repressive complex 2 subunit S homeolog): marker via orthology, IEA based on EZH2 (Hsa)
- emx2.S (empty spiracles homeobox 2 S homeolog): marker via orthology, IEA based on EMX2 (Hsa)
- bap1.L (BRCA1 associated deubiquitinase 1 L homeolog): marker via orthology, IEA based on BAP1 (Hsa)
- chrna7.L (cholinergic receptor, nicotinic alpha 7 L homeolog): implicated via orthology, IEA based on CHRNA7 (Hsa)
- slc7a5.L (solute carrier family 7 member 5 L homeolog): marker via orthology, IEA based on SLC7A5 (Hsa)
- chrna7.S (cholinergic receptor, nicotinic alpha 7 S homeolog): implicated via orthology, IEA based on CHRNA7 (Hsa)
- kdm6a.S (lysine demethylase 6A S homeolog): marker via orthology, IEA based on KDM6A (Hsa)
- slc7a5.S (solute carrier family 7 member 5 S homeolog): marker via orthology, IEA based on SLC7A5 (Hsa)
- setd2.S (SET domain containing 2 S homeolog): implicated via orthology, IEA based on SETD2 (Hsa) | marker via orthology, IEA based on SETD2 (Hsa)
- ncoa2.L (nuclear receptor coactivator 2 L homeolog): marker via orthology, IEA based on NCOA2 (Hsa)
- nf2.S (NF2, moesin-ezrin-radixin like (MERLIN) tumor suppressor S homeolog): implicated via orthology, IEA based on NF2 (Hsa)
